Akodon albiventer: curated Gene Ontology annotations
Source: UniProt-GOA
Evidence codes: ISS sequence or structural similarity

mitochondrial inner membrane (cellular component, GO:0005743)
- MT-CYB (Cytochrome b): located in, ISS
